# ACCUAAU

Organism: Mus musculus
Source: miEAA, miRBase Seed family mature

microRNAs (1):
- mmu-miR-463-5p
